perivitelline space
Macaca mulatta, Gene Ontology annotations

The space between the membrane of an oocyte and a surrounding membranous structure (zona pellucida or perivitelline membrane).

Identifier: GO:0098595
Parent terms: is a cellular anatomical structure; part of extracellular region
Aspect: cellular component
Evidence codes: IEA electronic annotation

Genes annotated directly (1):
- OVGP1 (oviductal glycoprotein 1): located in, IEA
